Artery - Coronary Female 30-39
Homo sapiens, Enrichr library GTEx Tissues V8 2023

Set type: genes expressed above or below average in a tissue or tissue sample
Resource: https://gtexportal.org/home/

Up-regulated or higher (20):
ART4 C7 CCDC3 FMOD FPR3 GPR34 HAPLN1 HEYL HS3ST2 ID3 INMT LGI2 LGR6 LRRC17 MSC PTGIS RGS7BP SLAMF8 TIMP1 WNT9B
